# hsa-miR-520c-5p

Organism: Homo sapiens
Source: ENCORI (starBase), predicted sites supported by Argonaute CLIP-seq

Targets (883):
AARS1, ABHD2, AC087632.2, AC099850.2, AC116366.1, AC244197.3, ACKR3, ACP1, ACSL4, ACSL6, ACTG1, ACVR2B, ADAM9, ADAMTS12, ADAMTS9, ADAR, ADCY6, ADD3, ADGRL2, ADIPOR2, AEBP2, AEN, AFF4, AGO3, AHCTF1,
AHNAK2, AHR, AL096711.2, AL162417.1, AL445685.3, AMD1, ANGPTL4, ANK2, ANKRD11, ANLN, ANXA11, ANXA2, APC, APLP2, APMAP, APOA2, ARCN1, ARF3, ARF6, ARFGEF3, ARHGAP5, ARID2, ARIH1, ARK2N, ARL2BP,
ARL6IP5, ARL6IP6, ARL8B, ARMCX5-GPRASP2, ASCC3, ATF3, ATG14, ATL3, ATP11C, ATP13A3, ATP1B3, ATP2A2, ATP2B4, ATP5IF1, ATP6AP2, ATP6V0D1, ATP6V0E1, ATP9A, ATPAF1, AURKA, AVL9, AXL, B4GALT1, B4GALT5, BAG2,
BATF3, BAZ1B, BBS10, BCAT1, BCL2L2, BEND4, BLCAP, BLOC1S5-TXNDC5, BMI1, BMPR2, BPNT2, BPTF, BRD4, BRWD3, BZW1, C18orf32, C1QBP, C1QTNF6, C2CD5, C2orf68, CA2, CAB39, CACUL1, CACYBP, CALCRL,
CALD1, CALM1, CAMSAP2, CAP1, CASC3, CASP2, CASP3, CAST, CBL, CBX1, CBX3, CBX4, CCDC186, CCDC43, CCDC6, CCDC68, CCND1, CCND3, CCNG1, CCNK, CCNL1, CCNL2, CD44, CD9, CDAN1,
CDC42BPA, CDC5L, CDCA4, CDCP1, CDK6, CDKN1B, CEBPG, CELF1, CELF2, CHD2, CHERP, CHMP1B, CKAP2, CKAP5, CLCN3, CLCN5, CLDN11, CLDN7, CLEC17A, CLIP1, CLK4, CLOCK, CMTM4, CNNM4, CNOT1,
CNTNAP1, COL5A2, COL6A3, COLGALT2, COPZ1, CORO1C, COX7A2L, CPA4, CPD, CREB1, CREB3L2, CREB5, CREBRF, CRLF3, CRTAP, CSNK1A1, CSNK1G1, CTDSPL, CTTNBP2NL, CUL3, CUL4A, CUL4B, CXADR, CYBRD1, CYP26B1,
CYP51A1, CYSTM1, CYTH1, CYTH3, DAAM2, DAB2, DCP2, DDHD2, DDIAS, DDIT4, DDX21, DDX3X, DENND10, DIP2B, DIRAS1, DKK1, DLC1, DNAJB1, DNAJB9, DNAJC16, DNAJC6, DPH2, DPP9, DPY19L1, DSEL,
DSG2, DTL, DTNA, DTX3L, E2F7, ECHDC1, EDC3, EDEM1, EEF1E1, EFNB2, EGLN3, EID1, EIF2AK1, EIF3B, EIF4B, EIF5, ELK3, ELL2, EML4, ENC1, ENO1, EPB41, EPB41L5, EPC2, EPDR1,
EPHA2, ERC1, ERLIN1, ERLIN2, ESM1, ETNK1, ETV5, EVL, FAM107B, FAM120AOS, FAM131A, FAM76B, FASTKD3, FBRS, FBXL3, FBXL7, FBXO11, FBXO21, FEZ2, FHIP2A, FHL1, FMNL3, FNBP4, FNDC3A, FOXK2,
FOXO1, FOXO3, FSAF1, FSD1L, FST, FSTL1, FYCO1, G3BP1, G3BP2, GABARAPL1, GABRB3, GALC, GAN, GAPVD1, GCLC, GINS2, GINS3, GLRX, GMFB, GNAI1, GNAI2, GNAI3, GNAQ, GNB4, GOLGA5,
GOLGB1, GOLM2, GOLPH3, GOPC, GPAM, GPM6B, GPRASP3, GRK3, GRPEL2, GRWD1, GSTA4, GTF2A1, GTF3C4, GTPBP3, GXYLT1, GYG1, GYS1, H3-3B, HCLS1, HDIP1, HECTD4, HIC2, HIPK1, HIPK2, HIPK3,
HIVEP2, HMG20A, HMOX1, HNRNPC, HNRNPR, HOMEZ, HOXB3, HPS3, HS2ST1, HSDL1, HSP90AA1, HYCC1, HYCC2, IDS, IGF2BP1, IL6ST, ILF3, INPP5F, INSIG1, INSM1, INTS6L, IP6K2, IPO7, IQGAP1, ITGAV,
ITM2B, JMJD1C, JRK, KALRN, KAT2A, KBTBD3, KCNH8, KCNMA1, KDM5A, KHNYN, KIAA0232, KIAA0408, KLF10, KLF13, KLHL5, KRT7, KRT80, L3MBTL2, LAMC1, LATS2, LCOR, LCP1, LIFR, LIN28B, LMNA,
LMNB1, LMO3, LMTK2, LOXL2, LPGAT1, LPP, LRATD2, LRRC58, LUZP1, M6PR, MAF, MAGED1, MAGOHB, MAL2, MANEA, MANEAL, MAP1B, MAP2, MAP3K21, MAP3K3, MAP4, MAPK8, MAPKAPK5, MAT2A, MAU2,
MBNL1, MBNL2, MBNL3, MCC, MCL1, MCM3, MED24, MED4, MEF2D, MEGF9, MEX3B, MFAP3L, MKLN1, MLEC, MLLT10, MME, MMGT1, MMP1, MMP16, MMRN1, MMUT, MN1, MOB4, MPZL1, MPZL2,
MRAS, MRI1, MRPL19, MRPL35, MRPL42, MSMO1, MTAP, MTCL1, MTHFR, MTMR9, MTPN, MXD1, MXRA7, MYH10, MYO6, MYOF, N4BP1, NAB1, NAT10, NBN, NCEH1, NCOA2, NCOA4, NDEL1, NDRG1,
NDST1, NDUFA10, NDUFC1, NEBL, NFAT5, NFATC4, NFE2L1, NFIB, NFKBIZ, NFYA, NHLRC2, NIPSNAP3A, NMNAT2, NMT1, NPLOC4, NPR3, NRAS, NRBF2, NRCAM, NRIP1, NUAK2, NUCKS1, NUDT16, NUP210, NUP50,
NUP98, NXPE3, OAZ2, OCIAD1, OCRL, OGA, OGFOD2, OGG1, OGT, ONECUT2, OSR2, OSTM1, OTUD3, OTUD4, PABIR1, PAFAH1B1, PAICS, PAK4, PANK3, PAPPA, PARD6B, PARP12, PBDC1, PCBD2, PCDHA1,
PCDHA10, PCDHA11, PCDHA12, PCDHA13, PCDHA2, PCDHA3, PCDHA4, PCDHA5, PCDHA6, PCDHA7, PCDHA8, PCDHA9, PCDHAC1, PCDHAC2, PCDHB9, PCDHGC3, PCF11, PCGF3, PCLAF, PCMTD2, PDCD4, PDHX, PDLIM5, PDPN, PDXK,
PDXP, PDZD4, PDZD8, PEBP1, PEDS1, PEF1, PEG10, PEX5L, PGK1, PGM2L1, PGM3, PHF6, PHLPP2, PI15, PID1, PIGM, PIK3AP1, PJA2, PKN2, PLAGL2, PLCB2, PLEKHA3, PLK2, PLXNB2, PMP22,
PNKD, PNMA8A, POLR1G, POLR3G, PPARA, PPIP5K2, PPP1CB, PPP1R12A, PPP3CA, PPP4R2, PPP4R3A, PPP4R3B, PPP6R3, PRDX3, PREB, PRKAA1, PRKAA2, PRKAB2, PRKAR1A, PRKAR2B, PRKD3, PRNP, PROX1, PRRC2C, PSMD12,
PSPC1, PTCH1, PTDSS1, PTEN, PTPN2, PTPN4, PUM2, PXMP4, PYGB, QKI, RAB14, RAB1B, RAB31, RAB35, RAB3IP, RAB5B, RAB7A, RAB8B, RABEP1, RACGAP1, RAD23B, RAD50, RAI14, RALGDS, RAPH1,
RASSF3, RBM14, RBM27, RC3H1, RCAN2, RDH10, REG1B, RERE, RETSAT, REXO1, RFC1, RGL1, RGMB, RGS4, RHOA, RHOBTB3, RHOQ, RHOT1, RIC3, RIOK1, RMDN3, RND3, RNF111, RNF114, RNF14,
RNF182, RNF40, RORA, RPA1, RPL13A, RPL17-C18orf32, RPRD1B, RPRD2, RPUSD1, RRM1, RRM2, RRM2B, RRP15, RSL24D1, RSPRY1, RTL8A, RUNX1, RUSC1, RXRA, S100A16, SACM1L, SACS, SAPCD2, SARAF, SAV1,
SAXO6, SBF1, SCAMP1, SCML1, SCOC, SDC1, SDC4, SDCBP, SDHAF2, SDR39U1, SEC14L1, SEC23A, SEC61A1, SECISBP2L, SELENOI, SELENON, SELENOT, SEMA6D, SEPTIN2, SERBP1, SERP1, SESN2, SETD6, SFXN1, SFXN3,
SGTA, SH3BP2, SH3BP5, SH3BP5L, SH3GL1, SH3PXD2A, SHANK2, SHB, SHOC2, SIGMAR1, SIK1, SIX1, SLC16A1, SLC16A14, SLC1A2, SLC1A3, SLC22A23, SLC22A9, SLC25A12, SLC25A22, SLC25A23, SLC25A28, SLC25A33, SLC25A40, SLC26A2,
SLC31A1, SLC35F2, SLC38A1, SLC39A10, SLC39A14, SLC39A6, SLC6A6, SLC7A11, SLTM, SMAD5, SMARCD1, SMC4, SMCR8, SMG1, SMG8, SNAP47, SNN, SNRK, SNRPF, SNX1, SNX27, SOCS6, SORBS2, SORT1, SOX4,
SOX5, SOX9, SPECC1L, SPRED2, SPRTN, SPRYD7, SPTY2D1, SREK1, SREK1IP1, SRPRB, SRSF5, SSH2, SSR3, SSX2IP, ST3GAL2, STARD4, STAU2, STEAP3, STK38, STK39, STK40, STMN1, STX12, SUSD1, SYAP1,
SYF2, SYNJ2, SZRD1, TAF11, TAF15, TAF5, TANC2, TAOK2, TBC1D2B, TBL1X, TCF4, TEAD1, TENT5A, TERF2IP, TET3, TFRC, TGOLN2, TGS1, THBD, THBS1, TIA1, TIMM10B, TJAP1, TJP1, TMCO1,
TMED5, TMEM106B, TMEM123, TMEM127, TMEM131, TMEM167A, TMEM170B, TMEM184B, TMEM245, TMEM248, TMEM37, TMEM65, TMEM97, TMSB4X, TMX1, TMX3, TNFRSF10B, TNFRSF12A, TNFSF10, TNRC6B, TNS1, TOMM40L, TOR1AIP1, TP53INP2, TPD52,
TPM3, TPP1, TRAF6, TRAK1, TRAM2, TRIM2, TRIM22, TRIM41, TRIM47, TRIM5, TRIM8, TRRAP, TSLIG2, TSPAN13, TTLL7, TUBG2, TWF1, TXNDC12, TXNDC5, TXNIP, TXNRD1, TYK2, UBE2B, UBE2G1, UBE2I,
UBE2J1, UBE2Z, UBN2, UFL1, UGGT1, UNC13A, UNC13B, UNKL, UPF2, USP22, USP8, USP9X, UTRN, VAMP3, VDAC1, VGLL4, VKORC1L1, VLDLR, VMA21, VMP1, WAPL, WASF3, WASL, WDFY3, WDR36,
WDR4, WDR6, WDR76, WHAMM, WNK1, WNT10B, XPO1, XRCC5, XRN1, XRN2, YAP1, YIPF5, YJU2B, YPEL5, YWHAZ, Z83844.2, ZBTB10, ZBTB2, ZBTB24, ZBTB33, ZBTB34, ZBTB38, ZBTB41, ZBTB5, ZC3H6,
ZCCHC10, ZCCHC14, ZDHHC18, ZDHHC2, ZFAND2B, ZFP36L1, ZMAT3, ZMYND8, ZNF12, ZNF217, ZNF223, ZNF275, ZNF276, ZNF304, ZNF367, ZNF37A, ZNF441, ZNF451, ZNF460, ZNF516, ZNF518A, ZNF561, ZNF562, ZNF587, ZNF592,
ZNF644, ZNF652, ZNF711, ZNF791, ZNFX1, ZRANB1, ZRANB2, ZSWIM6
